Organism: Homo sapiens
Source: Harmonizome dataset DisGeNET Gene-Disease Associations
Set type: disease
Association: gene-disease associations curated from genetic association studies
Measurement: genetic association by data aggregation from genome-wide association and other genetic association studies

Genes (219):
ABCA1, ABCB1, ACAD8, ALB, ANXA1, ANXA6, APC, APOBEC3A, APOBEC3A_B, APOD, APOE, APP, ARF6, ARHGAP42, ARID1A, ARL2BP, ATM, ATP2B2, ATP2B3, ATP7B, B2M, BACE1, BCL2, BDNF, BECN1,
BMP2, BSG, BSND, CALCR, CALR, CASP8, CAV1, CCK, CCL18, CCL2, CCL5, CD163, CD22, CD274, CD34, CD40, CD58, CDCA5, CDH1, CDK5, CDK5R1, CDKN2A, CDKN2B, CHIT1, CKS1B,
CP, CPT1A, CRP, CTLA4, CTNNB1, CUL9, CYP2B6, DAP, DAPK1, DKK3, EARS2, EGR1, EIF4E, EPHA2, ERCC1, ERCC2, ETV5, FABP3, FAIM2, FASN, FATE1, FCER2, FCN2, FGF2, FOS,
FOSB, FOXM1, FOXP3, GBA1, GBA2, GCHFR, GDE1, GFAP, GNPDA2, GORASP1, GPC1, GRIA2, GRM1, GULP1, HAVCR2, HCRT, HDAC2, HDAC6, HERPUD1, HLA-A, HOXC6, HSP90AA1, HSPB1, ICAM1, IFNG,
IGF1, IGFBP6, IL12A, IL17A, IL1A, IL1B, JAK2, JUN, JUNB, JUND, KCNQ2, LAMP1, LDLR, LGALS9, LIPA, LOC105375355, LPAR5, MAPT, MGMT, MLH1, MMP1, MNAT1, MPRIP, MSC, MTCH2,
MYC, NBEAL2, NBN, NEGR1, NEUROG2, NLK, NLRP2, NOD2, NPB, NPC1, NPC2, NR0B2, OSCP1, OSM, OTC, OTUD4, OVOL2, PAK1, PDCD4, PDLIM7, PER2, PIK3CA, PLAAT4, POSTN, POU5F1,
PRL, PSMB9, PTCH1, PTK2, PTPN12, PTPN6, PVALB, RAB9A, RASSF1, RBM3, RELA, REST, RIGI, RIPK1, RIPK3, ROBO3, RTRAF, S1PR3, SATB1, SCARB1, SCGB3A1, SCO2, SEC16B, SEZ6, SEZ6L,
SFRP1, SH2B1, SHH, SIRT1, SLC6A8, SLPI, SMPD1, SNAP25, SNCA, SOX2, SPHK1, SPNS1, SPTBN2, SRRM2, ST3GAL5, STAR, STAT3, STPG4, SYT1, TARDBP, TERT, TGFBR1, THBS1, TMEM97, TNF,
TP53, TP73, TRAF1, TRIM29, TYMP, TYRP1, UBE2N, UGCG, ULK1, VEGFA, VHL, VIM, VIP, WIF1, WNK1, XIAP, XRCC6, ZMYND10, ZNF154

Gene set: Newmann-Pick Disease
Link: https://www.disgenet.org/browser/0/1/0/C1850363
